# ketone body biosynthetic process

Organism: Sus scrofa
Source: Gene Ontology annotations
Aspect: biological process
Evidence codes: IBA biological aspect of ancestor; IEA electronic annotation

The chemical reactions and pathways resulting in the formation of ketone bodies, any one of the three substances: acetoacetate, D-3-hydroxybutyrate (beta-hydroxybutyrate) or acetone. Biosynthesis involves the formation of hydroxymethylglutaryl-CoA, which is cleaved to acetate and acetyl-CoA.

Genes annotated directly (2):
- HMGCL (3-hydroxy-3-methylglutaryl-CoA lyase): involved in, IBA
- HMGCLL1 (3-hydroxy-3-methylglutaryl-CoA lyase like 1): involved in, IBA; IEA

Identifier: GO:0046951
Synonyms: ketogenesis; ketone body anabolism; ketone body biosynthesis; ketone body formation; ketone body synthesis
Parent terms: is a small molecule biosynthetic process; is a fatty acid derivative biosynthetic process
